Organism: Homo sapiens
Source: Enrichr library Rummagene signatures
Set type: gene sets mined from supplementary tables of open-access papers
Resource: https://rummagene.com/

Labelled down (29):
- ACSL1 (acyl-CoA synthetase long chain family member 1)
- ATP2A2 (ATPase sarcoplasmic/endoplasmic reticulum Ca2+ transporting 2)
- CLK1 (CDC like kinase 1)
- DCLK1 (doublecortin like kinase 1)
- DDR2 (discoidin domain receptor tyrosine kinase 2)
- EEPD1 (endonuclease/exonuclease/phosphatase family domain containing 1)
- FAM110B (family with sequence similarity 110 member B)
- FAT4 (FAT atypical cadherin 4)
- FBN2 (fibrillin 2)
- GAN (gigaxonin)
- HDAC7 (histone deacetylase 7)
- JAG2 (jagged canonical Notch ligand 2)
- KIF5A (kinesin family member 5A)
- MAPK8IP3 (mitogen-activated protein kinase 8 interacting protein 3)
- MAPRE2 (microtubule associated protein RP/EB family member 2)
- MED13L (mediator complex subunit 13L)
- MLF1 (myeloid leukemia factor 1)
- MYH6 (myosin heavy chain 6)
- MYOM2 (myomesin 2)
- NOTCH1 (notch receptor 1)
- PKP2 (plakophilin 2)
- PRICKLE3 (prickle planar cell polarity protein 3)
- SEMA3A (semaphorin 3A)
- SMAD6 (SMAD family member 6)
- SNAI1 (snail family transcriptional repressor 1)
- THBS2 (thrombospondin 2)
- TMTC2 (transmembrane O-mannosyltransferase targeting cadherins 2)
- TRIM63 (tripartite motif containing 63)
- VCAN (versican)

Gene list: PMC8421733-Data Sheet 1.xlsx-Table 1-Table 1 Overlap Between DEG-HH And TOF-DN-MH Gene Lists
Study: PMC8421733
